# bronchiectasis 3

Organism: Rattus norvegicus
Source: Alliance of Genome Resources disease annotations
Evidence codes: IEA electronic annotation

A bronchiectasis that has material basis in mutation in the gene encoding the gamma subunit of the epithelial sodium channel.

Associated genes (1):
- Scnn1g (sodium channel epithelial 1 subunit gamma): implicated via orthology, IEA based on SCNN1G (Hsa)

Identifier: DOID:0080528
Synonyms: BESC3; bronchiectasis with or without elevated sweat chloride 3
Parent terms: is a autosomal dominant disease; is a bronchiectasis
